# Interleukin-27 signaling

Organism: Homo sapiens
Source: Harmonizome dataset Reactome Pathways 2024
Set type: pathway
Association: protein-pathway associations from curated pathways
Measurement: association by literature curation

Genes (11):
- CANX (calnexin)
- CRLF1 (cytokine receptor like factor 1)
- EBI3 (Epstein-Barr virus induced 3)
- IL27 (interleukin 27)
- IL27RA (interleukin 27 receptor subunit alpha)
- IL6ST (interleukin 6 cytokine family signal transducer)
- JAK1 (Janus kinase 1)
- JAK2 (Janus kinase 2)
- STAT1 (signal transducer and activator of transcription 1)
- STAT3 (signal transducer and activator of transcription 3)
- TYK2 (tyrosine kinase 2)

Link: https://reactome.org/PathwayBrowser/#/R-HSA-9020956
